Gene list: Decreased visual acuity, progressive
Species: Homo sapiens
Database: Enrichr library DisGeNET
Set type: genes associated with a disease
Resource: https://www.disgenet.org

Genes (54):
- CDHR1 (cadherin related family member 1)
- AIP (AHR interacting HSP90 co-chaperone)
- PCYT1A (phosphate cytidylyltransferase 1A, choline)
- MEN1 (menin 1)
- VPS13B (vacuolar protein sorting 13 homolog B)
- NPHP1 (nephrocystin 1)
- RHO (rhodopsin)
- TRIM44 (TRIM family member 44)
- SEMA4A (semaphorin 4A)
- BRAF (B-Raf proto-oncogene, serine/threonine kinase)
- RS1 (retinoschisin 1)
- IFT54 (intraflagellar transport 54)
- CEP164 (centrosomal protein 164)
- NPHP3 (nephrocystin 3)
- INVS (inversin)
- IQCB1 (IQ motif containing B1)
- CLN6 (CLN6 transmembrane ER protein)
- CLN5 (CLN5 lysosomal BMP synthase)
- ATP1A3 (ATPase Na+/K+ transporting subunit alpha 3)
- WDR19 (WD repeat domain 19)
- LRP2 (LDL receptor related protein 2)
- CEP290 (centrosomal protein 290)
- CLN8 (CLN8 transmembrane ER and ERGIC protein)
- COL7A1 (collagen type VII alpha 1 chain)
- CFH (complement factor H)
- SDCCAG8 (SHH signaling and ciliogenesis regulator SDCCAG8)
- CFAP418 (cilia and flagella associated protein 418)
- C19orf12 (chromosome 19 open reading frame 12)
- NPHP4 (nephrocystin 4)
- TREX1 (three prime repair exonuclease 1)
- ALMS1 (ALMS1 centrosome and basal body associated protein)
- CHM (CHM Rab escort protein)
- TPP1 (tripeptidyl peptidase 1)
- MMP1 (matrix metallopeptidase 1)
- UCHL1 (ubiquitin C-terminal hydrolase L1)
- MERTK (MER proto-oncogene, tyrosine kinase)
- CYP4V2 (cytochrome P450 family 4 subfamily V member 2)
- SOST (sclerostin)
- TGFBI (transforming growth factor beta induced)
- GALC (galactosylceramidase)
- TNFRSF11A (TNF receptor superfamily member 11a)
- PNPLA6 (patatin like domain 6, lysophospholipase)
- COL18A1 (collagen type XVIII alpha 1 chain)
- NEU1 (neuraminidase 1)
- ZNF408 (zinc finger protein 408)
- PPT1 (palmitoyl-protein thioesterase 1)
- SLC25A46 (solute carrier family 25 member 46)
- GUCA1A (guanylate cyclase activator 1A)
- ATXN7 (ataxin 7)
- OPA1 (OPA1 mitochondrial dynamin like GTPase)
- DCN (decorin)
- CDH23 (cadherin related 23)
- PRPS1 (phosphoribosyl pyrophosphate synthetase 1)
- CLN3 (CLN3 lysosomal/endosomal transmembrane protein, battenin)
